GO term: dermatan sulfate proteoglycan metabolic process
Species: Gallus gallus
Database: Gene Ontology annotations
Description: The chemical reactions and pathways involving dermatan sulfate proteoglycans, which consist of a core protein linked to a dermatan sulfate glycosaminoglycan. The dermatan sulfate chain is composed of the repeating disaccharide unit beta-(1,4)-D-hexuronic acid-beta-(1,3)-N-acetyl-D-galactosamine. The former can be a mixture of sulfated and nonsulfated D-glucuronic and L-iduronic acids, and the latter can be O-sulfated.
Identifier: GO:0050655
Synonyms: chondroitin sulfate B proteoglycan metabolic process; chondroitin sulfate B proteoglycan metabolism; dermatan sulfate proteoglycan metabolism; dermatan sulphate proteoglycan metabolic process; dermatan sulphate proteoglycan metabolism
Parent terms: is a proteoglycan metabolic process
Child terms with annotated genes: dermatan sulfate proteoglycan catabolic process (4); dermatan sulfate proteoglycan biosynthetic process (4)
Aspect: biological process
Evidence codes: IBA biological aspect of ancestor; IEA electronic annotation

Genes annotated directly (4):
- A0A8V0Z095: involved in, IBA
- CHST14 (carbohydrate sulfotransferase 14): involved in, IBA; IEA
- DSEL (dermatan sulfate epimerase like): involved in, IBA
- DSE (dermatan sulfate epimerase): involved in, IBA

Further genes annotated to more specific terms (7):
CHST12, IDUA, HEXB, HEXA, B3GALT6, CSGALNACT2, IDS
